PMC6996832-pone.0228590.s007.xlsx-siHOXC4 Up-regulated genes-Unnamed 1
Homo sapiens, Enrichr library Rummagene signatures

Study: PMC6996832
Set type: gene sets mined from supplementary tables of open-access papers
Resource: https://rummagene.com/

Labelled up (301):
CALCOCO1, GPNMB, PIAS3, OPLAH, IL11RA, BTG1, DST, NQO1, FAM219A, RORC, PSKH1, CLCN5, OTUD4, SLC6A9, KIAA1217, ACCS, ARHGDIA, TM7SF2, MYRIP, ADAMTS1, ISG20, MAGED1, PROM2, CBLB, SIDT2,
SLC22A23, DNAH1, DNASE1, TPTEP2-CSNK1E, SOX5, KMT2A, ELL, HEMK1, UBE2H, FURIN, PSD4, TRAPPC14, PGPEP1, LAMB1, GUCY1A1, MRTFA, ADGRL2, KDM5B, WDR91, ERBB2, PCLO, TNRC6B, FAM234B, CYB5R3, HDHD3,
AHNAK, SYNRG, KIAA0319L, CDKN1A, PNKD, CHGB, HBP1, PLEKHH1, DDIT4L, ARMH4, TSC22D1, MAPK15, ZNF561, FLNB, SORBS2, PTPRK, FLVCR2, CBX6, ARID3A, CEMIP2, BASP1, NEU1, USP54, KLF7, TBC1D13,
LPCAT3, AGO2, ENC1, LPIN2, BCL9L, SLC17A4, CGN, IST1, ZBTB4, MYO1B, MYCBP2, HOXB3, XPR1, TLE1, PLBD2, KLF6, ERN1, BAZ2A, PIEZO1, TMEM25, PARS2, JARID2, THBS1, BLCAP, HERC3,
ZFHX3, ECI2, CELSR3, CYTH1, COLQ, RHOB, ZFP36L1, LDHD, RETREG2, CNOT6, ADD1, DENND11, SH3BGRL3, PPP3R2, UACA, TMEM141, SLC35F4, PALMD, STXBP2, CBFA2T2, ANKRD52, DCST2, PIP5K1C, RAD54L2, ATP8B1,
OGA, IRGQ, SAMD4A, CTDSP2, PIK3C2B, PSME4, ULK1, TAGLN, PBXIP1, MOV10, CACFD1, GNPTAB, CSMD1, ABCG2, MYL6, MAN2C1, KLF4, SPG7, NECAP1, DUSP8, FHDC1, HPN, ARRDC1, PTPN6, DSC2,
TMBIM1, NCEH1, ST7, SHC2, ELAPOR1, HADHB, ARMCX5, PLA2G4F, ZCCHC24, COL4A5, SRPK3, MXD4, RTL8C, TNFAIP1, ITPR2, ADCY6, RTL8B, LDOC1, ABL2, ALCAM, ATP8B2, AHRR, HSF4, NET1, TCTA,
TRIB1, GNS, HERC1, HMGA1, HARS2, CEP170B, AGR2, SI, LMLN, ATP7B, TRIM66, KLC1, STAT6, ELF3, CLN8, GPR37, ZSCAN30, TTC39A, ARL2BP, CALCOCO2, RTL8A, BSDC1, MAN2B1, SHTN1, DUSP10,
ADARB1, ATG2A, NACC2, CTC1, GALT, ZNF266, CCDC159, RMDN3, HIP1R, PRRT1B, GPR75, MVP, CPEB3, TCP11L2, GPR35, SIRT5, ZNF562, CDS2, CATSPER2, PBX1, STX3, STAP2, PGM2L1, SPATA2, ABCC10,
SNX12, VAT1, KMT2D, ZER1, HTT, SBF2, ACE, DAZAP2, ESRP2, ANXA1, XKR8, NRP1, ARHGAP29, SLC25A29, KDM6A, JUN, SELENBP1, SLC9A1, AKNA, RGL2, CSNK1E, ZBED4, EPHA7, TNRC6C, GTPBP2,
MAP1A, ARSA, MCCC1, STAT3, TACC2, TEPSIN, CIRBP, RNF38, DCAF5, MRNIP, IL6R, DTNA, TTC3, ANO8, FLII, DAAM1, AASS, UBE2Z, RTN4, PRR13, TP53INP2, ARRDC4, SAMD4B, PNPLA7, SERPINI1,
ARHGEF3, FAT4, KIAA0513, ATOSB, HGSNAT, LRP10, TSPAN1, PAN2, DENND5A, SLIT2, IQANK1, PPP1R15A, PNKP, RHOC, BRSK2, CHRNE, KLK1, AIFM3, HID1, MROH6, VAV1, PRKCD, QSOX1, TOM1L2, MAPKAPK2,
HIPK2
